Organism: Homo sapiens
Source: Enrichr library lncHUB lncRNA Co-Expression
Set type: genes whose expression correlates most with the named gene across public RNA-seq samples
Resource: https://amp.pharm.mssm.edu/lnchub/

Genes (100):
TIMM44, PNKP, KCNH3, ACAT2, PET117, SEMA6B, ST8SIA5, DLGAP3, ASB17, NDUFA11, MAP3K15, DPP10, LRRC73, DHCR7, PGP, NR0B1, NGEF, CALM3, CDC34, MVK, C6orf136, PLEKHJ1, SIGLEC11, FDPS, ARHGDIG,
ASPHD1, KCNN1, EBP, SHISA8, TMC2, MAMSTR, LONP1, INHA, GET4, STAR, SCAP, LSS, HCN2, REXO1, GSTA4, SOX17, FDXR, HSPE1-MOB4, PTOV1, KCNA4, WASF1, CYP21A2, ACOT8, PLD5, ACP1,
CIMIP2B, HSDL1, ACTR3B, ZNF428, NCLN, SUGP1, UQCC6, SCARB1, FDX1, HSPE1, HMGCR, HSPD1, CYP17A1, BORCS7-ASMT, NDUFAF4, TMEM9, MVD, CBX8, IDI1, PEG3, CYB5B, CASKIN1, MPV17L2, NSMF, NDUFS3,
DMAP1, NR5A1, ERG28, AS3MT, ALKAL2, POR, PPP2R1A, PRDX2, MOB4, DDX49, NTMT1, TMEM52, TRIM74, KCNK3, SRRM5, ASH2L, SPRN, TIMM13, ZDHHC19, FATE1, AKAP7, CYP11A1, TUBB4A, PDE2A, MC2R

Set: DPP10-AS1
